Organism: Mus musculus
Source: Enrichr library MGI Mammalian Phenotype 2017
Set type: genes associated with a phenotype

Genes (170):
Adam17, Hoxa13, Gata2, Birc6, Pdgfra, Zfp57, Nedd4, Mgat2, Ift88, Patz1, Pdgfrb, Pdgfb, Atp7a, Oxsr1, Arf6, Apc, F2, Chd2, Maf, Chrd, Brca2, Nek7, Crk, Foxj1, F11r,
Lrp1, Gjb5, Ate1, RNR2, Fgf15, Htt, Erbb3, Capn2, Klf3, Bmp4, Pds5b, Fgfr1, Ep300, Sos1, Nfe2l1, Hexim1, Heg1, Zfpm1, Ybx1, Tgfbr3, Sumo1, Prdm1, Cd274, Rapgef2, Nfat5,
Mrtfb, Carm1, Calr, Pth1r, Cdkn1c, Cxcl12, Abca1, Mks1, Tgfb1, Clec1b, Tcf7l1, Bicc1, Fgfrl1, Foxp1, Ube2l3, Cacna1c, Lig4, Tle3, Larp7, Srsf10, Phactr4, Cpap, Apaf1, Sav1, Aco1,
Sod2, Rad50, Trpm6, Csnk1d, Th, Lgr4, Hsd17b2, Chst14, Hes1, Stx1a, Jarid2, Gja1, Yy1, Ovol1, Cxcr4, Ptpn9, Rxra, Ptk2, Ptch1, Cop1, Fkbp1a, Pon3, Fbxw8, Kitl, Pax2,
Egfr, Igf2r, Fes, Creb1, Socs3, Ltbp1, Egfl7, Dock1, Inpp5e, Tsc2, Npm1, Rad9b, Scrib, Rtl1, Foxq1, Sirt1, Pcsk6, Ift140, Fras1, Flrt2, Pdpn, Sp2, Gskip, Rai1, Ssbp3,
Shox2, Cbl, Vezf1, Wnt1, Sall4, Myh10, Tll1, Kdm2b, Traf2, Ndst1, Pax3, Nuak2, Ddx3x, Ryr2, Daam1, Trp53, Igf2, Asxl1, Tfpi, Gdf1, Actc1, Gata1, Prkd1, Pkd1, Ski, Pik3cb,
Mir126a, Etv5, Gnb1, Shh, Senp1, Chd7, Foxb1, Trio, Phf13, Aip, Srebf1, Crebbp, Fbxl20, Por, F2r, Hs6st1, Flna, Tal1, Angptl4

Gene set: MP:0011109 lethality throughout fetal growth and development, incomplete penetrance
